Organism: Aspergillus nidulans FGSC A4
Source: Gene Ontology annotations
Aspect: cellular component
Evidence codes: IBA biological aspect of ancestor; IEA electronic annotation

Genes annotated directly (3):
- ANIA_03910 (putative sister chromatid separation protein (Src1)): is active in, IBA | located in, IEA
- ANIA_04992 (phospholipid:diacylglycerol acyltransferase): located in, IEA
- ANIA_05735 (uncharacterized protein): located in, IEA

Further genes annotated to more specific terms (1):
- ANIA_00162 (KilA-N domain-containing protein)

GO term: nuclear inner membrane
The inner, i.e. lumen-facing, lipid bilayer of the nuclear envelope.
Identifier: GO:0005637
Synonyms: inner nuclear membrane; nucleus inner membrane
Parent terms: is a organelle inner membrane; is a nuclear membrane
Child terms with annotated genes: nuclear membrane complex Bqt3-Bqt4 (1)
